GUSBP3 (Homo sapiens): relations recorded in curated interaction databases

GUSBP3 interacts with LIG4 (BioGRID) [PMID 22990118]; ZDHHC17 (BioGRID) [PMID 24705354].